# GOBP_REGULATION_OF_POTASSIUM_ION_IMPORT

Organism: Mus musculus
Source: MSigDB 2026.2.Mm, GO biological process

regulation of potassium ion import

Members (11):
Atp1b2, Dlg1, Ank2, Wnk1, Wnk2, Atp1b3, Rapgef3, Stk39, Wnk3, Atp1b1, Wnk4

Exact source: GO:1903286
